Organism: Homo sapiens
Source: Harmonizome dataset NURSA Protein Complexes
Set type: protein complex
Association: protein-protein complex associations by identification of protein in complex recovered using IP-MS
Measurement: protein complex by immuno-precipitation followed by mass spectrometry

Genes (168):
TUBB2A DKC1 PNO1 MED23 SMARCA5 U2AF1 ANLN IQGAP1 DDX17 DNM2 BAG2 GTF2I HNRNPU UNC13D CLASP1 EIF4A3 DSP DDX56 NOP56 MED9 DDX52 GPATCH4 MED16 KNOP1 KIF23
MED17 POLR1A HSPA8 XPO1 BAZ1B RUVBL2 ERICH3 RBM39 MED1 CTNND1 MKI67 DDB1 ELF1 BBOF1 RRP12 SMC1A RRP1 HSP90AB1 GLYR1 EIF4A2 POLR2A CHMP2A GTF2IRD1 MED26 EIF4G1
LRRN1 PLEC PFKP GTF3C1 RAVER1 DDX5 HSP90AA1 FBL MED20 TUBB6 RSBN1 TUBB4B HSPA1L NOLC1 SYMPK CCT6A SYDE1 MED13L CCAR1 MYBBP1A RFC3 HSPA5 TANC1 MED14 CPSF1
KPNB1 POLR1G DDX46 EEF1A1 NUMA1 FIP1L1 MED30 TAF10 MED4 HSPA1B PCBP3 MED28 MED12 ACTG1 TOP1 RPRD2 MED13 DAB2IP MED15 MED29 RBM25 HSPA6 DOCK6 RFC1 HSPB1
KPNA2 PCMT1 TUBB7P NOP58 POLR1B TOP2A MUTYH RFC4 TUBA3E PTBP1 BUD13 CDK19 RFC2 FAM161A KPNA1 NAT10 MSH6 POLDIP3 ARHGEF2 MED8 MATR3 TCOF1 AHNAK GTF3C2 POLR2B
CDC5L ELOA CLASP2 HDLBP TUBB HSPA2 SMARCC2 HDAC2 CCT2 MED27 SEPTIN9 DDX3Y RIF1 POLR1E U2AF2 NACC1 TARDBP CNOT1 POLR1C RBM10 PCBP1 PBRM1 HNRNPK MED24 RACGAP1
UBTF U2SURP BLM LMNA MED18 TUBA1C RXRB CCAR2 CTDP1 DDIT4 C4B MED6 GATAD2B PATL1 HNRNPM ACTL6A MTA2 SMARCA4

Gene list: BL1752 (MED14)
